Phenotype: normal cellular free fatty acid level
Species: Schizosaccharomyces pombe
Database: PomBase single-locus phenotype annotations
Description: A cell phenotype observed in the vegetative growth phase of the life cycle in which the amount of one or more free fatty acids measured in the cell is normal (i.e. indistinguishable from wild type).
Identifier: FYPO:0006632
Synonyms: normal cellular fatty acid level; normal cellular free fatty acid level during vegetative growth; normal level of free fatty acids in cell
Parent terms: is a normal level of substance in cell during vegetative growth

Genes whose perturbation gives this phenotype (1):
- tsp0 (tspO-like protein): tsp0delta (deletion, microscopy) PMID:30003614
